# NONHSAG035025

Organism: Homo sapiens
Source: miEAA, NPInter mature

microRNAs (2):
hsa-miR-135b-5p hsa-miR-224-5p
